Organism: Mus musculus
Source: Enrichr library WikiPathways 2024 Mouse
Set type: genes taking part in a curated pathway
Resource: https://www.wikipathways.org/

Genes (9):
- Cd40 (CD40 antigen)
- Chuk (conserved helix-loop-helix ubiquitous kinase)
- Ephb2 (Eph receptor B2)
- Erbin (Erbb2 interacting protein)
- Ikbkb (inhibitor of kappaB kinase beta)
- Ikbkg (inhibitor of kappaB kinase gamma)
- Map3k7 (mitogen-activated protein kinase kinase kinase 7)
- Mapk8 (mitogen-activated protein kinase 8)
- Rela (Rela proto-oncogene, NFKB subunit)

Gene set: Nod Like Receptor NLR Signaling Pathway WP1256
